Organism: Mus musculus
Source: Mouse Genome Informatics, Mammalian Phenotype annotations of single-gene genotypes

Genes whose perturbation gives this phenotype (5):
- Cyp26a1 (cytochrome P450, family 26, subfamily a, polypeptide 1): Cyp26a1<tm1.1Ptk>/Cyp26a1<tm1.1Ptk> PMID:11157778
- Lzts2 (leucine zipper, putative tumor suppressor 2): Lzts2<tm1.1Zsu>/Lzts2<tm1.1Zsu> PMID:21949185
- Mks1 (MKS transition zone complex subunit 1): Mks1<krc>/Mks1<krc> PMID:19776033
- Nog (noggin): Nog<tm1Amc>/Nog<tm1Amc> PMID:18028901
- Hoxa13 (homeobox A13): Hoxa13<tm1.1Mrc>/Hoxa13<tm1.1Mrc> PMID:12783783

Further genes annotated to more specific terms (107):
- Cbs (cystathionine beta-synthase)
- Slc19a1 (solute carrier family 19 (folate transporter), member 1)
- Greb1l (growth regulation by estrogen in breast cancer-like)
- Krd (kidney and retinal defects)
- Gen1 (GEN1, Holliday junction 5' flap endonuclease)
- Slc7a7 (solute carrier family 7 (cationic amino acid transporter, y+ system), member 7)
- Notum (notum palmitoleoyl-protein carboxylesterase)
- Adamts18 (ADAM metallopeptidase with thrombospondin type 1 motif 18)
- Slc4a5 (solute carrier family 4, sodium bicarbonate cotransporter, member 5)
- Galc (galactosylceramidase)
- Pex5 (peroxisomal biogenesis factor 5)
- Mafb (MAF bZIP transcription factor B)
- Foxd1 (forkhead box D1)
- Sall1 (spalt like transcription factor 1)
- Gdf11 (growth differentiation factor 11)
- Gata2 (GATA binding protein 2)
- Amer1 (APC membrane recruitment 1)
- Ctnnbip1 (catenin beta interacting protein 1)
- Eya1 (EYA transcriptional coactivator and phosphatase 1)
- Bicc1 (BicC family RNA binding protein 1)
- Npnt (nephronectin)
- Jmjd6 (jumonji domain containing 6)
- Plxnb1 (plexin B1)
- Nf1 (neurofibromin 1)
- Lamc1 (laminin, gamma 1)
- Ret (ret proto-oncogene)
- Fgf10 (fibroblast growth factor 10)
- Six2 (sine oculis-related homeobox 2)
- Fgf7 (fibroblast growth factor 7)
- Atmin (ATM interactor)
- Tcf21 (transcription factor 21)
- Cdh4 (cadherin 4)
- Col4a1 (collagen, type IV, alpha 1)
- Trps1 (transcriptional repressor GATA binding 1)
- Cdkn1c (cyclin dependent kinase inhibitor 1C)
- Fat4 (FAT atypical cadherin 4)
- Rdh10 (retinol dehydrogenase 10 (all-trans))
- Cilk1 (ciliogenesis associated kinase 1)
- Xdh (xanthine dehydrogenase)
- Dlg1 (discs large MAGUK scaffold protein 1)
- Cdk13 (cyclin dependent kinase 13)
- Cited2 (Cbp/p300-interacting transactivator, with Glu/Asp-rich carboxy-terminal domain, 2)
- Mycn (Mycn proto-oncogene, bHLH transcription factor)
- Gpc3 (glypican 3)
- Parva (parvin, alpha)
- Btbd7 (BTB domain containing 7)
- Lgr4 (leucine-rich repeat-containing G protein-coupled receptor 4)
- Gdnf (glial cell line derived neurotrophic factor)
- Fgfrl1 (fibroblast growth factor receptor-like 1)
- Hs2st1 (heparan sulfate 2-O-sulfotransferase 1)
- Nmnat2 (nicotinamide nucleotide adenylyltransferase 2)
- Spry1 (sprouty RTK signaling antagonist 1)
- Cdh6 (cadherin 6)
- Lifr (LIF receptor alpha)
- Fstl1 (follistatin-like 1)
- Wt1 (WT1 transcription factor)
- Br (brachyrrhine)
- Pax2 (paired box 2)
- Tshz3 (teashirt zinc finger family member 3)
- Igf2bp1 (insulin-like growth factor 2 mRNA binding protein 1)
- Ilk (integrin linked kinase)
- Axin1 (axin 1)
- Kif26b (kinesin family member 26B)
- Gfra1 (glial cell line derived neurotrophic factor family receptor alpha 1)
- Bdkrb2 (bradykinin receptor, beta 2)
- Bcl2 (B cell leukemia/lymphoma 2)
- Fryl (FRY like transcription coactivator)
- Pdgfra (platelet derived growth factor receptor, alpha polypeptide)
- Vegfa (vascular endothelial growth factor A)
- Prickle1 (prickle planar cell polarity protein 1)
- Dspp (dentin sialophosphoprotein)
- Frem1 (Fras1 related extracellular matrix protein 1)
- Dchs1 (dachsous cadherin related 1)
- Fras1 (Fraser extracellular matrix complex subunit 1)
- Ptgs2 (prostaglandin-endoperoxide synthase 2)
- Lrp4 (low density lipoprotein receptor-related protein 4)
- Foxc1 (forkhead box C1)
- Grip1 (glutamate receptor interacting protein 1)
- Lhx1 (LIM homeobox protein 1)
- Gnas (GNAS complex locus)
- Pskh1 (protein serine kinase H1)
- Osr1 (odd-skipped related transcription factor 1)
- Wnt11 (WNT family member 11)
- Twsg1 (twisted gastrulation BMP signaling modulator 1)
- Arl3 (ADP-ribosylation factor-like 3)
- Agtr2 (angiotensin II receptor, type 2)
- Emx2 (empty spiracles homeobox 2)
- Grem1 (gremlin 1, DAN family BMP antagonist)
- Wnt9b (WNT family member 9B)
- Mmp17 (matrix metallopeptidase 17)
- Itga8 (integrin alpha 8)
- Bmp7 (bone morphogenetic protein 7)
- Lama5 (laminin, alpha 5)
- Fgfr2 (fibroblast growth factor receptor 2)
- Mmp14 (matrix metallopeptidase 14 (membrane-inserted))
- Pbx1 (pre B cell leukemia homeobox 1)
- Notch2 (notch 2)
- Gata3 (GATA binding protein 3)
- Pou3f3 (POU domain, class 3, transcription factor 3)
- Rspo2 (R-spondin 2)
- Plxnb2 (plexin B2)
- Slit2 (slit guidance ligand 2)
- Bag6 (BCL2-associated athanogene 6)
- Stk36 (serine/threonine kinase 36)
- Bmp4 (bone morphogenetic protein 4)
- Wnt4 (WNT family member 4)
- Six1 (sine oculis-related homeobox 1)

Phenotype: abnormal urinary system development
any anomaly in the differentiation of the organ system that produces, stores, and eliminates urine
Identifier: MP:0003942
Parent terms: is a abnormal renal/urinary system morphology
Child terms with annotated genes: abnormal kidney development (94); abnormal ureter development (11); abnormal ureteric bud morphology (57)
